Gene set: LHX8
Species: Homo sapiens
Database: Harmonizome dataset Pathway Commons Protein-Protein Interactions
Description: LIM homeobox 8. The protein encoded by this gene is a member of the LIM homeobox family of proteins, which are involved in patterning and differentiation of various tissue types. These proteins contain two tandemly repeated cysteine-rich double-zinc finger motifs known as LIM domains, in addition to a DNA-binding homeodomain. This family member is a transcription factor that plays a role in tooth morphogenesis. It is also involved in oogenesis and in neuronal differentiation. This gene is a candidate gene for cleft palate, and it is also associated with odontoma formation. Alternative splicing of this gene results in multiple transcript variants. [provided by RefSeq, Jan 2012] (NCBI Entrez Gene Database, 431707)
Link: http://www.ncbi.nlm.nih.gov/gene/431707
Set type: interacting protein
Association: protein-protein associations from low-throughput or high-throughput protein-protein interaction data
Measurement: association by data aggregation

Genes (1):
SUV39H1
